Organism: Caenorhabditis elegans
Source: Gene Ontology annotations
Aspect: molecular function
Evidence codes: IBA biological aspect of ancestor; IDA direct assay

Genes annotated directly (2):
- sulp-2 (STAS domain-containing protein): enables, IDA PMID:15814591; IBA
- sulp-4 (STAS domain-containing protein): enables, IDA PMID:15814591; IBA

Genes annotated directly: enables, IBA (7):
slc-25A10, sulp-1, sulp-3, sulp-5, sulp-6, sulp-7, sulp-8

GO term: sulfate transmembrane transporter activity
Enables the transfer of sulfate ions, SO4(2-), from one side of a membrane to the other.
Identifier: GO:0015116
Synonyms: sulphate transporter activity
Parent terms: is a sulfur compound transmembrane transporter activity
Child terms with annotated genes: secondary active sulfate transmembrane transporter activity (3)
